Organism: Rattus norvegicus
Source: miRDB v6.0
Method: targets predicted by MirTarget, scored from 50 to 100; a score above 80 is most likely real

Predicted targets, score 80 to 90 (45):
- Acss1 (acyl-CoA synthetase short-chain family member 1)
- Agfg1 (ArfGAP with FG repeats 1)
- Aknad1 (AKNA domain containing 1)
- Alkbh7 (Alkbh7 RNA demethylase)
- Alkbh8 (alkB homolog 8, tRNA methyltransferase)
- Amd1 (adenosylmethionine decarboxylase 1)
- Atf6 (activating transcription factor 6)
- Baz1b (bromodomain adjacent to zinc finger domain, 1B)
- Bmpr1a (bone morphogenetic protein receptor type 1A)
- C10h17orf58 (similar to human chromosome 17 open reading frame 58)
- Capn5 (calpain 5)
- Cdc14b (cell division cycle 14B)
- Clip2 (CAP-GLY domain containing linker protein 2)
- Ctnna1 (catenin alpha 1)
- Cyria (CYFIP related Rac1 interactor A)
- Dr1 (down-regulator of transcription 1)
- Eif3a (eukaryotic translation initiation factor 3, subunit A)
- Eif4a2 (eukaryotic translation initiation factor 4A2)
- Elavl4 (ELAV like RNA binding protein 4)
- Enc1 (ectodermal-neural cortex 1)
- Fam131b (family with sequence similarity 131, member B)
- Grid1 (glutamate ionotropic receptor delta type subunit 1)
- H4c8 (H4 clustered histone 8)
- Hip1 (huntingtin interacting protein 1)
- Hnrnpu (heterogeneous nuclear ribonucleoprotein U)
- Impact (impact RWD domain protein)
- Jrkl (JRK-like)
- Katnbl1 (katanin regulatory subunit B1 like 1)
- Mob1b (MOB kinase activator 1B)
- Nfat5 (nuclear factor of activated T-cells 5)
- Npc1 (NPC intracellular cholesterol transporter 1)
- Nxpe3 (neurexophilin and PC-esterase domain family, member 3)
- Poglut2 (protein O-glucosyltransferase 2)
- Prkci (protein kinase C, iota)
- Rtel1 (regulator of telomere elongation helicase 1)
- S100pbp (S100P binding protein)
- Shisa8 (shisa family member 8)
- Slc36a1 (solute carrier family 36 member 1)
- Snca (synuclein alpha)
- Snx2 (sorting nexin 2)
- Sptlc2 (serine palmitoyltransferase, long chain base subunit 2)
- Tent4b (terminal nucleotidyltransferase 4B)
- Tmem182 (transmembrane protein 182)
- Vps39 (VPS39 subunit of HOPS complex)
- Ywhaq (tyrosine 3-monooxygenase/tryptophan 5-monooxygenase activation protein, theta)

Predicted targets, score 90 to 100 (11):
- Gpr85 (G protein-coupled receptor 85)
- Hacd3 (3-hydroxyacyl-CoA dehydratase 3)
- Cyb5r4 (cytochrome b5 reductase 4)
- Gorab (golgin, RAB6-interacting)
- Depdc1 (DEP domain containing 1)
- Mastl (microtubule associated serine/threonine kinase-like)
- Fam135a (family with sequence similarity 135, member A)
- Dlx1 (distal-less homeobox 1)
- Mplkip (M-phase specific PLK1 interacting protein)
- Pdzrn4 (PDZ domain containing RING finger 4)
- Tceal9 (transcription elongation factor A like 9)

microRNA: rno-miR-3588
